Organism: Canis lupus familiaris
Source: miRDB v6.0
Method: targets predicted by MirTarget, scored from 50 to 100; a score above 80 is most likely real

Predicted targets, score 80 to 90 (93):
- TMEFF2 (transmembrane protein with EGF like and two follistatin like domains 2)
- EFNA1 (ephrin A1)
- NRBP1 (nuclear receptor binding protein 1)
- CDYL (chromodomain Y like)
- RBSN (rabenosyn, RAB effector)
- CCSER2 (coiled-coil serine rich protein 2)
- TLN1 (talin 1)
- ZSWIM4 (zinc finger SWIM-type containing 4)
- UPK1B (uroplakin 1B)
- GSKIP (GSK3B interacting protein)
- TSLIG2 (tRNA splicing ligase complex subunit 2)
- NFIA (nuclear factor I A)
- HS3ST1 (heparan sulfate-glucosamine 3-sulfotransferase 1)
- SYNM (synemin)
- NTRK2 (neurotrophic receptor tyrosine kinase 2)
- LOC484969 (zinc finger protein 177)
- SLC14A1 (solute carrier family 14 member 1)
- GOSR2 (golgi SNAP receptor complex member 2)
- CKAP4 (cytoskeleton associated protein 4)
- MAP4K5 (mitogen-activated protein kinase kinase kinase kinase 5)
- SYNCRIP (synaptotagmin binding cytoplasmic RNA interacting protein)
- MSN (moesin)
- SLC6A1 (solute carrier family 6 member 1)
- TSC22D1 (TSC22 domain family member 1)
- ATL2 (atlastin GTPase 2)
- ATAD5 (ATPase family AAA domain containing 5)
- UBE2W (ubiquitin conjugating enzyme E2 W)
- PIK3CA (phosphatidylinositol-4,5-bisphosphate 3-kinase catalytic subunit alpha)
- GPR158 (G protein-coupled receptor 158)
- CHRDL1 (chordin like 1)
- FOXN2 (forkhead box N2)
- PCLAF (PCNA clamp associated factor)
- WWC3 (WWC family member 3)
- ERRFI1 (ERBB receptor feedback inhibitor 1)
- DIXDC1 (DIX domain containing 1)
- PPM1F (protein phosphatase, Mg2+/Mn2+ dependent 1F)
- NOVA1 (NOVA alternative splicing regulator 1)
- OSTM1 (osteoclastogenesis associated transmembrane protein 1)
- GPATCH8 (G-patch domain containing 8)
- SECISBP2L (SECIS binding protein 2 like)
- A1CF (APOBEC1 complementation factor)
- ARID4B (AT-rich interaction domain 4B)
- HDHD2 (haloacid dehalogenase like hydrolase domain containing 2)
- CHN2 (chimerin 2)
- MIEF1 (mitochondrial elongation factor 1)
- PPM1E (protein phosphatase, Mg2+/Mn2+ dependent 1E)
- WDCP (WD repeat and coiled coil containing)
- DNAJB9 (DnaJ heat shock protein family (Hsp40) member B9)
- NBR1 (NBR1 autophagy cargo receptor)
- C34H3orf70 (chromosome 34 C3orf70 homolog)
- GEM (GTP binding protein overexpressed in skeletal muscle)
- NUDT4 (nudix hydrolase 4)
- FBXW7 (F-box and WD repeat domain containing 7)
- MATR3 (matrin 3)
- SEMA6D (semaphorin 6D)
- TENT4B (terminal nucleotidyltransferase 4B)
- PPP2R5C (protein phosphatase 2 regulatory subunit B'gamma)
- SLIT2 (slit guidance ligand 2)
- GTF2E1 (general transcription factor IIE subunit 1)
- PHTF2 (putative homeodomain transcription factor 2)
- BCAP29 (B cell receptor associated protein 29)
- H2BC10 (H2B clustered histone 10)
- PTPN13 (protein tyrosine phosphatase non-receptor type 13)
- IGF2R (insulin like growth factor 2 receptor)
- HERC2 (HECT and RLD domain containing E3 ubiquitin protein ligase 2)
- LOC490996 (keratin-associated protein 4-6)
- MARCHF8 (membrane associated ring-CH-type finger 8)
- HOOK1 (hook microtubule tethering protein 1)
- PRTG (protogenin)
- GIT2 (GIT ArfGAP 2)
- CEP19 (centrosomal protein 19)
- PRKG1 (protein kinase cGMP-dependent 1)
- LRAT (lecithin retinol acyltransferase)
- HIPK1 (homeodomain interacting protein kinase 1)
- MBD5 (methyl-CpG binding domain protein 5)
- SESN3 (sestrin 3)
- TTC33 (tetratricopeptide repeat domain 33)
- DNAJB5 (DnaJ heat shock protein family (Hsp40) member B5)
- SGCE (sarcoglycan epsilon)
- USP25 (ubiquitin specific peptidase 25)
- PARVB (parvin beta)
- ARHGAP20 (Rho GTPase activating protein 20)
- KHDRBS1 (KH RNA binding domain containing, signal transduction associated 1)
- EDEM3 (ER degradation enhancing alpha-mannosidase like protein 3)
- MSL2 (MSL complex subunit 2)
- AP3S1 (adaptor related protein complex 3 subunit sigma 1)
- B4GAT1 (beta-1,4-glucuronyltransferase 1)
- ZNF711 (zinc finger protein 711)
- MTFR1 (mitochondrial fission regulator 1)
- MMGT1 (membrane magnesium transporter 1)
- SYT10 (synaptotagmin 10)
- CLASP1 (cytoplasmic linker associated protein 1)
- CNTN3 (contactin 3)

Predicted targets, score 90 to 100 (68):
ADAMTS6, AP1S2, B4GALT6, BAP1, CDH20, CFL2, CHRM2, CLIC4, CRKL, DENND5A, DPY19L1, ELL2, ELMOD2, ELOC, EVI5, FBXO33, FHL1, FLI1, FOXF1, GLYAT, GPM6A, HIPK3, HMBOX1, IFIT5, IMMP2L,
LHFPL6, LRP1B, MAP3K1, MEGF10, MGAT2, MMD, MOSPD2, NCK1, NR5A2, PCMTD1, PDIK1L, PPFIA1, PTPN21, RAB11FIP2, RAP2C, RASSF8, RCHY1, RDH10, RNF169, RPS6KB1, RTF1, SEC23A, SESN1, SLITRK1, SPAG9,
SPIC, SYDE1, SYNJ1, TBC1D12, TMEM245, TMEM41B, TMTC4, TRMT9B, TSC22D2, UBA6, UBE2A, WASF3, WIPF1, WNK1, XKR8, ZBTB35, ZEB1, ZFAND6

Transcript models since retired from RefSeq, score 80 or more (317):
XM_003432101 XM_003433475 XM_003639290 XM_005617055 XM_005617401 XM_005617402 XM_005617441 XM_005618190 XM_005618202 XM_005618203 XM_005618654 XM_005619190 XM_005619191 XM_005619467 XM_005619566 XM_005619778 XM_005619807 XM_005620176 XM_005621122 XM_005621919 XM_005621922 XM_005621925 XM_005621978 XM_005622070 XM_005622277
XM_005622377 XM_005622378 XM_005622836 XM_005622853 XM_005623479 XM_005623774 XM_005623820 XM_005623821 XM_005624343 XM_005624344 XM_005624392 XM_005624393 XM_005624394 XM_005624395 XM_005624991 XM_005625572 XM_005626014 XM_005626015 XM_005626346 XM_005626403 XM_005626404 XM_005626405 XM_005626406 XM_005626407 XM_005626478
XM_005626745 XM_005626746 XM_005626747 XM_005627992 XM_005628257 XM_005628591 XM_005628593 XM_005628594 XM_005628729 XM_005628839 XM_005628841 XM_005628842 XM_005629339 XM_005629857 XM_005629913 XM_005629914 XM_005630179 XM_005630629 XM_005630630 XM_005630631 XM_005630632 XM_005630949 XM_005630992 XM_005630993 XM_005630995
XM_005630996 XM_005631271 XM_005631964 XM_005632250 XM_005633656 XM_005634019 XM_005634469 XM_005635660 XM_005635783 XM_005635784 XM_005636171 XM_005636316 XM_005636318 XM_005636319 XM_005637108 XM_005637186 XM_005637356 XM_005637569 XM_005637883 XM_005637941 XM_005637942 XM_005637944 XM_005637947 XM_005637948 XM_005637949
XM_005637950 XM_005637951 XM_005637952 XM_005637953 XM_005638382 XM_005638468 XM_005638780 XM_005638782 XM_005638783 XM_005638785 XM_005639522 XM_005640027 XM_005640596 XM_005640597 XM_005641542 XM_005641551 XM_005641552 XM_005641817 XM_014106268 XM_014106525 XM_014107411 XM_014107464 XM_014107537 XM_014107538 XM_014107539
XM_014107540 XM_014107944 XM_014107945 XM_014107946 XM_014107947 XM_014107948 XM_014108325 XM_014108326 XM_014108327 XM_014108328 XM_014108329 XM_014108330 XM_014108331 XM_014108332 XM_014108333 XM_014108334 XM_014108335 XM_014108337 XM_014108339 XM_014108340 XM_014108342 XM_014108345 XM_014108373 XM_014108374 XM_014108375
XM_014108377 XM_014108378 XM_014108511 XM_014108550 XM_014108555 XM_014108662 XM_014108721 XM_014108722 XM_014108724 XM_014108878 XM_014108879 XM_014108880 XM_014108881 XM_014108978 XM_014109435 XM_014109436 XM_014109437 XM_014109438 XM_014109467 XM_014109536 XM_014109555 XM_014109679 XM_014109680 XM_014109681 XM_014109682
XM_014109683 XM_014109789 XM_014109790 XM_014109791 XM_014110124 XM_014110653 XM_014110654 XM_014110981 XM_014110982 XM_014110983 XM_014110984 XM_014110985 XM_014110986 XM_014110987 XM_014110988 XM_014110989 XM_014110995 XM_014110996 XM_014110997 XM_014110998 XM_014110999 XM_014111000 XM_014111001 XM_014111002 XM_014111489
XM_014111592 XM_014111877 XM_014111878 XM_014111879 XM_014111880 XM_014111882 XM_014111883 XM_014111884 XM_014111942 XM_014112276 XM_014112283 XM_014112481 XM_014112609 XM_014112785 XM_014112932 XM_014112933 XM_014112934 XM_014113007 XM_014113209 XM_014113430 XM_014113731 XM_014113732 XM_014113733 XM_014113734 XM_014113735
XM_014113736 XM_014114028 XM_014114029 XM_014114030 XM_014114031 XM_014114131 XM_014114859 XM_014114860 XM_014114862 XM_014114988 XM_014115137 XM_014115138 XM_014115139 XM_014115140 XM_014115440 XM_014115441 XM_014115598 XM_014115886 XM_014116148 XM_014116367 XM_014116368 XM_014116517 XM_014116518 XM_014116575 XM_014116658
XM_014116660 XM_014116661 XM_014116663 XM_014116664 XM_014117292 XM_014117468 XM_014117469 XM_014117660 XM_014117692 XM_014117824 XM_014117826 XM_014117846 XM_014117847 XM_014118837 XM_014119062 XM_014119073 XM_014119075 XM_014119231 XM_014119612 XM_014120233 XM_014120488 XM_014120490 XM_014120800 XM_014121400 XM_014121440
XM_014121441 XM_014121516 XM_014121668 XM_014121671 XM_014121984 XM_014121985 XM_014122788 XM_531984 XM_532635 XM_532888 XM_533013 XM_533391 XM_534592 XM_535151 XM_535501 XM_535893 XM_537472 XM_538266 XM_538336 XM_539311 XM_540396 XM_541303 XM_542686 XM_543574 XM_543825
XM_543942 XM_544664 XM_544755 XM_545569 XM_547512 XM_547592 XM_843875 XM_844506 XM_844638 XM_844832 XM_846157 XM_846278 XM_852262 XM_852470 XM_856020 XM_856052 XM_858808

microRNA: cfa-miR-200c
